iModulon: Genomic-1 iModulon
Species: Bradyrhizobium diazoefficiens USDA 110
Database: iModulonDB, dataset modulome
Regulator: Genomic
Function: FixK deletion
Category: Genomic
Method: independent component analysis of an RNA expression compendium
Expression variance explained: 1.04%

Member genes:
- bll6061
